AMP biosynthetic process
Canis lupus familiaris, Gene Ontology annotations

The chemical reactions and pathways resulting in the formation of AMP, adenosine monophosphate.

Identifier: GO:0006167
Synonyms: AMP anabolism; AMP biosynthesis; AMP formation; AMP synthesis
Parent terms: is a purine ribonucleotide biosynthetic process; is a purine ribonucleoside monophosphate biosynthetic process; is a AMP metabolic process
Child terms with annotated genes: 'de novo' AMP biosynthetic process (7); AMP salvage (5)
Aspect: biological process
Evidence codes: IBA biological aspect of ancestor; IEA electronic annotation

Genes annotated directly (4):
- ADSL (adenylosuccinate lyase): involved in, IEA
- NUDT2 (nudix hydrolase 2): involved in, IBA; IEA
- ADSS2 (adenylosuccinate synthase 2): involved in, IEA
- ADSS1 (adenylosuccinate synthase 1): involved in, IEA

Further genes annotated to more specific terms (7):
- ADA (adenosine deaminase)
- ADK (adenosine kinase)
- APRT (adenine phosphoribosyltransferase)
- ATIC (5-aminoimidazole-4-carboxamide ribonucleotide formyltransferase/IMP cyclohydrolase)
- GART (phosphoribosylglycinamide formyltransferase, phosphoribosylglycinamide synthetase, phosphoribosylaminoimidazole synthetase)
- PFAS (phosphoribosylformylglycinamidine synthase)
- PPAT (phosphoribosyl pyrophosphate amidotransferase)
